Organism: Danio rerio
Source: Gene Ontology annotations
Aspect: biological process
Evidence codes: ISS sequence or structural similarity

Genes annotated directly (2):
- waca (WW domain containing adaptor with coiled-coil a): involved in, ISS
- ccnd1 (cyclin D1): involved in, ISS

GO term: mitotic G1 DNA damage checkpoint signaling
A signal transduction process that contributes to a mitotic cell cycle G1/S transition DNA damage checkpoint.
Identifier: GO:0031571
Synonyms: intracellular signal transduction involved in G1 DNA damage checkpoint; intracellular signal transduction involved in G1/S DNA damage checkpoint; intracellular signal transduction pathway involved in G1 DNA damage checkpoint; intracellular signal transduction pathway involved in G1/S DNA damage checkpoint; intracellular signaling cascade involved in G1 DNA damage checkpoint; intracellular signaling cascade involved in G1/S DNA damage checkpoint
Parent terms: is a mitotic DNA damage checkpoint signaling; is a mitotic G1/S transition checkpoint signaling
